Penaeus setiferus: curated Gene Ontology annotations
Source: UniProt-GOA
Evidence codes: IDA direct assay

extracellular region (cellular component, GO:0005576)
- P84821 (Lectin 80 kDa subunit): located in, IDA PMID:15919156

monosaccharide binding (molecular function, GO:0048029)
- P84821: enables, IDA PMID:15919156

humoral immune response (biological process, GO:0006959)
- P84821: involved in, IDA PMID:15919156
